Piriform-amygdalar area, pyramidal layer
Mus musculus, Enrichr library Allen Brain Atlas

Set type: genes expressed above or below the brain average in a brain structure
Resource: http://www.brain-map.org/

Up-regulated or higher (301):
Aasdh, Abca8b, Abcg8, Abhd14b, Acvr1c, Acvr2a, Adamts18, Adcy6, Adgra2, Agtr1a, Aire, Aldh18a1, Alkbh2, Amigo3, Ankrd46, Ankrd49, Ap4s1, Apln, Apob, APOBEC3B, Arhgef12, Axl, Bcorl1, Bid, Btn1a1,
C11ORF49, C11ORF85, C17ORF50, C1ORF100, C9ORF85, Cav1, Ccdc39, Ccl4, Ccnb1, Ccne1, Ccny, Cd274, Cd2bp2, Cdh16, Cdhr5, Cdon, Cdrt4, Cenpn, Cenpt, Cep55, Cep72, Cfap68, Chchd6, Chek1, Cimap1d,
Cldn19, Cmpk1, Cnga2, Cnot9, Cntd1, Coch, Col7a1, COMMD3-BMI1, Crisp2, Crispld1, Crtap, Crtc2, Csf3r, Cyp1a2, Cyp8b1, Dhrs11, Dhx34, Dmbt1, Dmwd, Dna2, Dus1l, Dusp29, E2f2, E2f4, Efna1,
Eif2b2, Eif3b, Elmo3, Elovl4, Eml6, Emp3, Entpd1, Epha3, Epha6, Erich1, Espnl, Esrp1, Erf, Fam178b, Fam76b, Fance, Fasl, Fastkd5, Fbxo16, Fbxo46, Fem1a, Ffar2, Filip1, Fndc7, Fstl3,
Fyco1, Gcc2, Gdf9, Gipc1, Glb1l2, Glce, Gnat3, Grhl1, Grxcr2, Gspt2, Gtf2f2, Gzma, Haus8, Ppox, Hint2, HIST1H2BI, Hps1, Ifit1, Ift122, Igbp1, Ikzf3, Il1rapl1, Il21r, Il24, Itgb8,
Itpripl1, Junb, Elk3, Kctd18, Kdm6a, KIAA0020, Kif23, Klf5, Klk12, Kng1, Lgals3, Lhfpl1, Lim2, Lpcat3, Lrat, Lrrc42, Lsm12, Ltk, Lypd1, Map3k15, Marcksl1, Marveld3, Matn1, Mdp1, Med30,
Meig1, Melk, Mmp12, Mmp3, Mmrn1, Morn3, Mpzl2, Myh14, Myo5b, N4bp2l1, Ndufaf3, Neurl1a, Nfu1, Nipbl, Nkain2, Nlrp5, Nol11, Npbwr1, Nrtn, Nt5dc2, Nucb2, Nudt6, Nup43, Oprk1, Otol1,
Otulinl, P4ha2, Padi4, Pak3, Palmd, Pax9, Pcdhb1, Pcgf5, Pcsk9, Pex3, Ggt1, Phtf2, Pif1, Pkia, Pkig, Plcz1, Plscr3, Plscr4, Podnl1, Polr2k, Ppm1j, Ppp2ca, Prex1, Prkcz, Prph2, Prph,
Prr3, Ptpn6, Ptrh2, Ptx3, Pwp1, Pxn, Qsox2, Qtrt1, Ralgps2, Rcc1l, Rdh12, Rhbdd1, Ribc2, Rnf121, Rnf130, Ror1, Rprm, Rrad, Rreb1, Rtl3, Rtn4rl1, Runx3, S100a5, S1pr4, Saa1,
Sbsn, Scgb3a2, Sec16a, Sec22a, Sele, Septin5, Serp2, Sf3a1, Shmt1, Shmt2, Shpk, Six1, Slc25a22, Slc25a35, Slc26a2, Slc2a10, Slc35a4, Slc6a12, Lat2, Slco2b1, Slitrk5, Smoc1, Smpdl3b, Snx12, Sox18,
Spaca1, St14, Stn1, Sycp2, Syt17, Tas1r2, Tas2r139, Tceal5, Tek, Terf1, Tff3, Tfpt, Themis, Thoc3, Timm17b, Tlx1, Tmem168, Tmem39b, Tmem40, Tmlhe, Tpp1, Traf1, Trip13, Trmt2a, Trmt5,
Tssk2, Tyrobp, Ubiad1, Ucma, Uhrf2, Unc119, Upb1, Upk3b, Ush1c, Usp10, Vangl2, Vil1, Vma22, Wbp2nl, Wdr18, Xkr8, Xrcc6, Xrn1, Yju2, Ypel1, Zbtb48, Zdhhc6, Zfp92, ZNF395, Znrf2

Down-regulated or lower (300):
Tom1l2, Stk33, Cdr2l, Tmed4, Aldh3a1, Mrps15, Hspa4, Pdcl2, Hjv, Ifnk, Ube2j1, Hjurp, Kiss1r, Cldn11, Tmem87b, Tprkb, Lipa, Bbx, Map1lc3b, Cib3, Lpar1, Col11a2, Spata7, Dnajb8, Csf1,
Plcb4, Sec61b, Fnbp1, Gtse1, Or52b4, Kcnj10, Tmtc4, Il6st, Klk6, Dtwd2, Aldh2, Aatk, Iscu, Mobp, Rnf112, Zfp385a, Cdk15, Pnpla6, Sart1, Kif5a, Pacc1, Otx1, Csrp1, Prom1, Mcub,
Cfh, Mlph, Ciz1, Sod1, Vezf1, Gnas, Gpank1, Ddr1, Tjp3, Hsp90b1, Clec14a, Atp1b3, Nfasc, Hpf1, Tmt1a, Ddit3, Mag, Klhl1, Tuba1a, Tchp, Lcn9, Tmx3, Lynx1, Suclg1, Psat1,
Tinf2, Zmym5, Anln, Lsm14a, Fbxw5, Nr5a1, Tstd2, Mocs2, Serpina11, Chchd10, Ggcx, Rnf128, Ghitm, Hspa13, Ankrd24, Vamp2, Aspa, C1ql4, Nenf, KIAA1244, Tnrc6a, Rrp1b, Uqcr10, Npc1, Slc35b1,
Evi2a, Cib2, Samd10, Clec10a, Kctd8, Cavin4, Catsper3, Pnn, Hcn3, Rbms1, TRIM6-TRIM34, Spesp1, C15ORF26, Stard5, Elovl5, C9ORF171, Pigt, Olfm4, Ankrd44, Emb, Txndc17, Shd, Llgl1, Map2k6, Ttc7,
Arhgef10l, Ppm1n, Or4k5, Ndrg1, Cldn7, Pfdn5, Ccdc120, Akap12, 6430548M08Rik, Gramd2b, Cycs, Trip4, Tulp3, Nbeal2, Tpo, Pcbd1, Esam, Cntnap2, Gp9, Hspg2, Pym1, Pde6b, Daam1, Bmf, Ppp2r3a,
Scnm1, Kcnh8, Scn4b, Slc27a4, Npdc1, Xkr9, Cpeb2, Gdpd4, Anxa5, Arfgef2, Tpst2, Eno2, Cenpo, Mbp, ISY1-RAB43, Gp2, Chchd3, Fbxo3, Zcrb1, Ca2, Grhl2, Gys2, Eif3e, Cyp27a1, Igsf5,
She, Deptor, Six6, Tpi1, Magohb, Ppp1r14a, Nde1, Dmap1, ZNF726, Bbc3, Sirt2, Pkp3, Slc25a39, Tifa, Vsig2, Ttll10, Sod3, Dnajc11, Dscc1, Ddrgk1, Clic4, C9orf72, Septin4, C1ORF50, Samd3,
Lpar6, OR7C2, Ndor1, Pstpip2, Trim59, Trim50, Or1j1, Pex13, Noxa1, Prdx1, Tspan2, Ugt8a, Cdt1, Alpi, CYP2F1, Vat1, Phactr4, Clpb, Tmem81, Opalin, Slc38a2, Klhdc8a, Nudcd1, Snupn, Plp1,
Bend3, Kif13a, Hadhb, Or52l1, Cpne3, Cops5, Mog, Vapb, Obi1, Slc28a3, Mrgpre, Grm6, Adgre5, Zmynd19, Bcl6b, Hspa8, ZNF449, Gpr37l1, Tns1, Oat, Cox7b, Plaat1, Dnajc5b, Il1rn, Rabac1,
Mppe1, Srebf1, Ccl1, Aars1, C9ORF69, Mbnl1, Stk25, Gatm, Nsun3, Haus6, Enpp2, Adck5, Ttyh2, Dcdc2a, Eif2s2, Immp2l, Zfp689, Thy1, Cldn5, Uba3, Fnta, Ik, Fkbp4, Cyb5d1, Cmpk2,
Mtss1, Tmbim4, Idh3b, Copa, Lpin1, Cmc1, Acad9, Nktr, Scn1a, Sc5d, DUSP13, Idh1, Acadm, Or10j5, TAS2R13, Phlpp1, Clvs1, Icam1, Ccdc146, Scarb2, Mid2, Ttll9, Ctns, Slc5a12, Omp
